# Low-output congestive heart failure

Organism: Homo sapiens
Source: Human Phenotype Ontology gene annotations

A form of heart failure characterized by reduced cardiac output. This may be seen in patients with heart failure owing to ischemic heart disease, hypertension, cardiomyopathy, and other causes.

Genes with this phenotype in their diseases (4):
- GAA (alpha glucosidase): Glycogen storage disease due to acid maltase deficiency, infantile onset (ORPHA:308552, frequent)
- NRAP (nebulin related anchoring protein): dilated cardiomopathy 2N (OMIM:621595, 1/1)
- PNPLA2 (patatin like domain 2, triacylglycerol lipase): Primary triglyceride deposit cardiomyovasculopathy (ORPHA:565612, frequent)
- SLC25A3 (solute carrier family 25 member 3): Cardiomyopathy-hypotonia-lactic acidosis syndrome (ORPHA:91130, frequent)

Identifier: HP:0009805
Parent terms: is a Congestive heart failure
